Gene list: KPL1
Species: Homo sapiens
Database: Harmonizome dataset CCLE Cell Line Gene Mutation Profiles
Set type: cell line
Association: gene-cell line associations by mutation of gene in cell line
Measurement: gene mutation by hybrid capture sequencing

Genes (75):
CDK11B, KMT2C, MAML3, FN1, ERBB4, MYLK, CDC42, MAP2K6, CACNB2, SOS1, AAK1, WNK2, BCR, ALPK1, CEP43, ADAMTS18, PDE4DIP, EDN1, NSD1, CLTCL1, NCAM1, CLK1, EPHA7, PIK3CA, ILK,
FMN2, MAP3K13, COQ8A, PML, ADAM28, INHBA, ASPH, ALPK2, AKAP12, NPR1, ERCC6, STK31, AKAP9, ITPR2, ESR2, ADAM17, TTN, MST1R, NFIA, HIF1A, MAST4, TNIK, MCF2, FLI1, GUCY2C,
CTBP2, EPHA6, VEGFC, MAP3K1, TMEM123, NBN, BTG1, BIRC6, PAX3, KLK7, NLRP1, EPHA5, ADGRG4, PRKDC, ZMYM2, ACACA, NEK3, CNTN6, DDX10, TRPS1, HNF1A, PDIK1L, RECQL4, MECOM, GRIA3
